# mmu-miR-467h

Organism: Mus musculus
Source: Enrichr library miRTarBase 2017
Set type: experimentally supported targets of a microRNA
Resource: http://mirtarbase.mbc.nctu.edu.tw/

Genes (9):
Ceacam1 Edaradd Ing3 Nkap Ppara Runx1t1 Sh3rf2 Tjp3 Zc3h11a
